Gene list: qualitative platelet defect
Species: Homo sapiens
Database: Harmonizome dataset DISEASES Text-mining Gene-Disease Association Evidence Scores
Set type: disease
Association: gene-disease associations from automated text-mining of biomedical literature
Measurement: association by text-mining

Genes (7):
- F3 (coagulation factor III, tissue factor)
- CD36 (CD36 molecule (CD36 blood group))
- F2 (coagulation factor II, thrombin)
- SELP (selectin P)
- ITGA2B (integrin subunit alpha 2b)
- HLA-A (major histocompatibility complex, class I, A)
- VWF (von Willebrand factor)
